# hypertrophic pyloric stenosis

Organism: Mus musculus
Source: Rat Genome Database disease ontology annotations
Evidence codes: IAGP association of genotype and phenotype; ISO sequence orthology

A pyloric stenosis characterized by the enlargement of the muscle surrounding the pylorus, causing severe projectile non-bilious vomiting.

Genes annotated directly (14):
- Abcd4 (ATP-binding cassette, sub-family D member 4): ISO from ClinVar PMID:25741868
- Chd7 (chromodomain helicase DNA binding protein 7): ISO from ClinVar PMID:25741868
- Clcn4 (chloride channel, voltage-sensitive 4): ISO from ClinVar PMID:25741868
- Fgfr2 (fibroblast growth factor receptor 2): ISO from ClinVar PMID:10067911
- Flna (filamin, alpha): ISO from ClinVar PMID:28492532
- Kmt5b (lysine methyltransferase 5B): ISO from ClinVar
- Lins1 (lines homolog 1): ISO from ClinVar
- Map1b (microtubule-associated protein 1B): ISO from ClinVar PMID:25741868
- Map3k7 (mitogen-activated protein kinase kinase kinase 7): ISO from ClinVar PMID:25741868
- Mrps34 (mitochondrial ribosomal protein S34): ISO from ClinVar PMID:25741868
- Nos1 (nitric oxide synthase 1, neuronal): IAGP from MouseDO
- Nsd2 (nuclear receptor binding SET domain protein 2): ISO from ClinVar PMID:23823660
- Pak3 (p21 (RAC1) activated kinase 3): ISO from ClinVar PMID:25741868
- Plcg1 (phospholipase C, gamma 1): ISO from ClinVar PMID:25741868

Further genes annotated to more specific terms (1):
- Foxf1 (forkhead box F1)

Identifier: DOID:12638
Synonyms: congenital hypertrophic pyloric stenosis; congenital or infantile stricture of pylorus; MIM:PS179010
Parent terms: is a pyloric stenosis
Child terms with annotated genes: Infantile Hypertrophic Pyloric Stenosis 5 (1)
